Transcription factor: XBP1 (X-box binding protein 1)
Organism: Homo sapiens
Source: TFLink, small- and large-scale evidence (part 4 of 4)

Targets, continued:
SLC29A1, SLC29A2, SLC2A10, SLC2A2, SLC2A4, SLC2A8, SLC30A1, SLC30A10, SLC30A4, SLC30A5, SLC30A6, SLC30A7, SLC30A9, SLC31A1, SLC31A2, SLC33A1, SLC33A2, SLC34A1, SLC34A2, SLC35A2, SLC35A4, SLC35A5, SLC35B1, SLC35B3, SLC35B4,
SLC35D1, SLC35D2, SLC35D4, SLC35E1, SLC35E2B, SLC35E3, SLC35E4, SLC35F2, SLC35F3, SLC35F5, SLC35F6, SLC35G1, SLC35G2, SLC35G6, SLC35H1, SLC36A1, SLC36A3, SLC36A4, SLC37A2, SLC37A3, SLC38A10, SLC38A12, SLC38A2, SLC38A6, SLC38A9,
SLC39A11, SLC39A13, SLC39A14, SLC39A3, SLC39A6, SLC39A7, SLC39A8, SLC39A9, SLC3A1, SLC3A2, SLC40A1, SLC41A2, SLC43A1, SLC44A1, SLC44A3, SLC45A2, SLC45A4, SLC46A3, SLC47A1, SLC48A1, SLC49A4, SLC4A1, SLC4A1AP, SLC4A5, SLC4A7,
SLC4A8, SLC50A1, SLC51A, SLC51B, SLC52A2, SLC52A3, SLC5A11, SLC5A3, SLC5A5, SLC5A7, SLC60A2, SLC66A1, SLC66A1LP, SLC66A2, SLC67A2, SLC68A1, SLC6A16, SLC6A5, SLC71A1, SLC75A1, SLC7A1, SLC7A10, SLC7A11, SLC7A3, SLC7A4,
SLC7A6, SLC7A6OS, SLC7A7, SLC7A9, SLC9A1, SLC9A2, SLC9A4, SLC9A6, SLC9A7, SLC9A8, SLC9B1, SLC9C2, SLC9D1, SLCO2B1, SLCO4C1, SLCO6A1, SLF1, SLF2, SLFN11, SLFN12, SLFN13, SLFN5, SLFNL1, SLIRP, SLIRP-OT1,
SLIT1, SLIT2, SLITRK2, SLITRK5, SLK, SLMAP, SLN, SLTM, SLU7, SLX4IP, SLX9, SMAD1, SMAD2, SMAD4, SMAD5, SMAP1, SMARCA2, SMARCA4, SMARCA5, SMARCAD1, SMARCAL1, SMARCC1, SMARCD2, SMARCE1, SMC1A,
SMC1B, SMC2, SMC3, SMC4, SMC5, SMCHD1, SMCO2, SMCR8, SMG1, SMG5, SMG6, SMG7, SMG8, SMG9, SMIM12, SMIM13, SMIM14, SMIM15, SMIM22, SMIM24, SMIM26, SMIM28, SMIM29, SMIM3, SMIM30,
SMIM32, SMIM33, SMIM36, SMIM7, SMIM8, SMKR1, SMLR1, SMNDC1, SMO, SMOC1, SMOC2, SMOX, SMPDL3B, SMU1, SMURF1, SMURF2, SMYD1, SMYD2, SMYD3, SMYD5, SNAI2, SNAP23, SNAP29, SNAPC1, SNAPC2,
SNAPC3, SNAPC4, SNAPC5, SNAPIN, SNCAIP, SND1, SNF8, SNIP1, SNORC, SNPH, SNRK, SNRNP200, SNRNP40, SNRNP48, SNRNP70, SNRPA, SNRPA1, SNRPB, SNRPB2, SNRPC, SNRPD1, SNRPD2, SNRPD3, SNRPE, SNRPF,
SNRPG, SNRPN, SNTG2, SNTN, SNU13, SNURF, SNW1, SNX1, SNX10, SNX11, SNX13, SNX14, SNX15, SNX16, SNX17, SNX18, SNX19, SNX2, SNX21, SNX25, SNX27, SNX29, SNX3, SNX30, SNX31,
SNX4, SNX5, SNX6, SNX7, SNX8, SOAT1, SOAT2, SOBP, SOCS1, SOCS3, SOCS4, SOCS5, SOCS7, SOD1, SOD2, SOHLH2, SON, SORBS1, SORBS2, SORCS1, SORD, SORT1, SOS1, SOS2, SOWAHC,
SOX12, SOX2, SOX30, SOX6, SOX7, SP1, SP140, SP140L, SP2, SP3, SP4, SP5, SPA17, SPACA1, SPACA5, SPACA6, SPACDR, SPAG1, SPAG16, SPAG17, SPAG4, SPAG5, SPAG6, SPAG7, SPAG8,
SPAG9, SPARCL1, SPART, SPAST, SPATA1, SPATA13, SPATA16, SPATA17, SPATA18, SPATA19, SPATA2, SPATA20, SPATA21, SPATA24, SPATA25, SPATA2L, SPATA31F1, SPATA33, SPATA4, SPATS1, SPC24, SPCS1, SPCS2, SPDL1, SPDYC,
SPECC1, SPECC1L, SPEF2, SPEG, SPEN, SPG11, SPG21, SPG7, SPHK1, SPHK2, SPHKAP, SPICE1, SPIDR, SPIN1, SPIN2B, SPINK1, SPINK7, SPINK8, SPINT2, SPINT4, SPIRE1, SPIRE2, SPMIP11, SPMIP2, SPMIP3,
SPMIP4, SPMIP6, SPMIP9, SPN, SPNS1, SPNS2, SPNS3, SPO11, SPOCD1, SPOCK2, SPOCK3, SPON2, SPOP, SPOPL, SPP1, SPPL2A, SPPL2B, SPPL3, SPR, SPRED1, SPRED2, SPRING, SPRR1B, SPRR2A, SPRR2G,
SPRTN, SPRY1, SPRY2, SPRYD3, SPRYD4, SPRYD7, SPSB2, SPSB3, SPTAN1, SPTBN1, SPTBN4, SPTBN5, SPTLC1, SPTLC2, SPTSSA, SPTY2D1, SPZ1, SQLE, SQSTM1, SRA1, SRBD1, SRC, SRCAP, SRCIN1, SRD5A1,
SRD5A3, SREBF2, SREK1, SREK1IP1, SRF, SRFBP1, SRGAP1, SRGAP2, SRGAP3, SRM, SRP14, SRP19, SRP54, SRP68, SRP72, SRP9, SRPK1, SRPK2, SRPRA, SRPRB, SRR, SRRD, SRRM1, SRRM2, SRRM3,
SRRM4, SRRM5, SRRT, SRSF1, SRSF10, SRSF11, SRSF2, SRSF3, SRSF4, SRSF5, SRSF6, SRSF7, SRSF8, SRSF9, SS18, SS18L1, SS18L2, SSB, SSBP1, SSBP3, SSBP4, SSH1, SSH2, SSMEM1, SSNA1,
SSPOP, SSR1, SSR2, SSR3, SSR4, SST, SSTR2, SSTR3, SSU72, SSX2IP, ST13, ST3GAL1, ST3GAL2, ST3GAL3, ST6GALNAC1, ST6GALNAC2, ST6GALNAC4, ST6GALNAC6, ST7, ST7L, ST8SIA4, ST8SIA6, STAB2, STAC, STAG1,
STAG3, STAM, STAM2, STAMBP, STAP2, STARD10, STARD13, STARD3NL, STARD4, STARD5, STARD6, STARD7, STARD8, STARD9, STAT1, STAT2, STAT3, STAT4, STAT5A, STAT5B, STAU1, STAU2, STC1, STC2, STEAP1B,
STEAP2, STEAP3, STEAP4, STEEP1, STIL, STIM1, STIM2, STIP1, STK10, STK11IP, STK16, STK17A, STK25, STK26, STK3, STK31, STK32A, STK32C, STK33, STK36, STK38, STK4, STK40, STKLD1, STMN3,
STMND1, STMP1, STN1, STOM, STOML2, STON1, STON2, STOX1, STOX2, STPG1, STPG2, STPG4, STRA8, STRADA, STRADB, STRAP, STRBP, STRIP1, STRIP2, STRN, STRN3, STS, STT3A, STT3B, STUM,
STX10, STX11, STX12, STX16, STX16-NPEPL1, STX17, STX18, STX2, STX3, STX4, STX5, STX6, STX7, STX8, STXBP1, STXBP3, STXBP4, STXBP5, STYX, STYXL1, SUB1, SUCLA2, SUCLG2, SUCO, SUDS3,
SUFU, SUGCT, SUGP1, SUGP2, SUGT1, SULF1, SULT1C4, SULT2A1, SULT2B1, SULT6B1, SUMF1, SUMF2, SUMO1, SUMO2, SUMO3, SUMO4, SUN1, SUN3, SUPT16H, SUPT3H, SUPT5H, SUPT6H, SUPT7L, SUPV3L1, SURF4,
SURF6, SUSD1, SUSD4, SUV39H1, SUV39H2, SV2B, SV2C, SVBP, SVEP1, SVOP, SVOPL, SWAP70, SWI5, SWSAP1, SWT1, SYAP1, SYCE1L, SYCE2, SYCE3, SYCP1, SYCP2, SYCP2L, SYCP3, SYDE2, SYF2,
SYMPK, SYN1, SYN3, SYNC, SYNCRIP, SYNE2, SYNGR1, SYNGR4, SYNJ1, SYNJ2BP, SYNJ2BP-COX16, SYNPO, SYNPO2, SYNPR, SYNRG, SYP, SYPL2, SYS1, SYS1-DBNDD2, SYSRN, SYT1, SYT12, SYT14, SYT16, SYT17,
SYT2, SYT4, SYT5, SYT7, SYT8, SYTL1, SYTL2, SYTL3, SYVN1, SZRD1, SZT2, TAAR8, TAB1, TAB2, TAC1, TACC2, TACC3, TACO1, TACR1, TACR3, TADA1, TAF1, TAF10, TAF11, TAF12,
TAF13, TAF1A, TAF1B, TAF1D, TAF2, TAF3, TAF4, TAF5, TAF5L, TAF6, TAF6L, TAF7, TAF7L, TAF8, TAF9B, TAFA1, TAFA2, TAFAZZIN, TAL2, TALDO1, TAMALIN, TAMM41, TANC1, TANGO6, TANK,
TAOK1, TAOK2, TAPBPL, TARBP1, TARS1, TARS2, TAS1R1, TAS1R2, TAS1R3, TAS2R1, TAS2R14, TAS2R16, TAS2R3, TAS2R39, TAS2R4, TAS2R41, TAS2R5, TAS2R60, TASOR, TASOR2, TASP1, TATDN1, TATDN3, TBATA, TBC1D12,
TBC1D13, TBC1D15, TBC1D16, TBC1D17, TBC1D19, TBC1D2, TBC1D20, TBC1D22A, TBC1D22B, TBC1D23, TBC1D25, TBC1D29P, TBC1D30, TBC1D31, TBC1D32, TBC1D3H, TBC1D4, TBC1D5, TBC1D7, TBC1D8, TBC1D8B, TBC1D9, TBCA, TBCB, TBCC,
TBCCD1, TBCD, TBCE, TBCEL, TBK1, TBL1X, TBL2, TBL3, TBP, TBPL2, TBR1, TBX10, TBX18, TBX5, TBX6, TC2N, TCAF1, TCAF2C, TCAIM, TCAP, TCEA1, TCEAL8, TCEAL9, TCEANC, TCEANC2,
TCERG1, TCF12, TCF15, TCF19, TCF20, TCF23, TCF25, TCF3, TCF4, TCF7L2, TCFL5, TCHHL1, TCHP, TCIRG1, TCL1B, TCN1, TCP1, TCP11, TCP11L1, TCP11L2, TCTA, TCTN1, TCTN2, TCTN3, TDG,
TDO2, TDP1, TDP2, TDRD1, TDRD10, TDRD12, TDRD15, TDRD3, TDRD6, TDRD7, TDRKH, TEAD1, TEAD2, TEAD3, TEC, TECPR1, TECPR2, TECR, TECTA, TEDC1, TEF, TEFM, TEKT1, TEKT2, TEKTIP1,
TEKTL1, TEN1, TENM2, TENM3, TENT2, TENT4A, TENT5A, TEP1, TERB2, TERF2IP, TES, TESC, TESK1, TESK2, TESMIN, TESPA1, TET1, TEX10, TEX11, TEX12, TEX14, TEX15, TEX19, TEX2, TEX22,
TEX26, TEX261, TEX264, TEX30, TEX35, TEX36, TEX47, TEX48, TEX53, TEX54, TEX56P, TF, TFAP2B, TFAP2C, TFAP4, TFB1M, TFB2M, TFCP2, TFCP2L1, TFDP1, TFDP2, TFE3, TFEC, TFF1, TFG,
TFIP11, TFPI2, TFPT, TFRC, TGDS, TGFB1, TGFB2, TGFBR2, TGFBRAP1, TGIF1, TGIF2, TGIF2-RAB5IF, TGM2, TGM5, TGM6, TGM7, TGOLN2, TGS1, THADA, THAP1, THAP11, THAP12, THAP2, THAP4, THAP5,
THAP7, THAP8, THAP9, THBD, THBS1, THBS2, THBS3, THBS4, THEM5, THEM6, THG1L, THNSL1, THOC1, THOC2, THOC5, THOC7, THOP1, THPO, THRAP3, THSD7A, THSD8, THTPA, THUMPD1, THUMPD2, THUMPD3,
THY1, THYN1, TIA1, TIAL1, TICAM1, TICAM2, TIFA, TIGD1, TIGD2, TIGD3, TIGD4, TIGD5, TIGD6, TIGD7, TIMCC, TIMD4, TIMELESS, TIMM10, TIMM10B, TIMM13, TIMM17A, TIMM21, TIMM23, TIMM23B, TIMM29,
TIMM44, TIMM8A, TIMM8B, TIMM9, TIMMDC1, TIMP2, TIMP3, TIMP4, TINAG, TINAGL1, TINCR, TINF2, TIPIN, TIPRL, TIRAP, TJAP1, TJP1, TJP2, TJP3, TK2, TKFC, TKTL2, TLCD1, TLCD3B, TLCD4,
TLCD4-RWDD3, TLE1, TLE5, TLE6, TLK2, TLL1, TLN1, TLN2, TLR1, TLR10, TLR2, TLR3, TLR6, TLR7, TM2D1, TM2D2, TM2D3, TM4SF1, TM4SF19, TM4SF4, TM4SF5, TM7SF2, TM9SF1, TM9SF2, TM9SF3,
TM9SF4, TMA16, TMA7, TMBIM1, TMBIM4, TMBIM6, TMC1, TMCC1, TMCC2, TMCC3, TMCO1, TMCO4, TMCO6, TMED1, TMED10, TMED2, TMED4, TMED5, TMED6, TMED7, TMED9, TMEFF1, TMEFF2, TMEM100, TMEM101,
TMEM102, TMEM105, TMEM106B, TMEM106C, TMEM107, TMEM108, TMEM11, TMEM115, TMEM116, TMEM117, TMEM120A, TMEM120B, TMEM125, TMEM126A, TMEM126B, TMEM127, TMEM128, TMEM130, TMEM131, TMEM131L, TMEM132A, TMEM134, TMEM135, TMEM138, TMEM139,
TMEM140, TMEM141, TMEM143, TMEM144, TMEM14A, TMEM14B, TMEM14C, TMEM150A, TMEM150C, TMEM160, TMEM161A, TMEM165, TMEM167A, TMEM167B, TMEM168, TMEM169, TMEM170A, TMEM170B, TMEM175, TMEM179B, TMEM18, TMEM181, TMEM182, TMEM183A, TMEM184A,
TMEM184B, TMEM184C, TMEM185A, TMEM186, TMEM187, TMEM192, TMEM196, TMEM198, TMEM203, TMEM205, TMEM208, TMEM209, TMEM213, TMEM214, TMEM215, TMEM216, TMEM217, TMEM218, TMEM222, TMEM223, TMEM225, TMEM225B, TMEM230, TMEM231, TMEM232,
TMEM234, TMEM237, TMEM238, TMEM239, TMEM242, TMEM243, TMEM247, TMEM248, TMEM250, TMEM252, TMEM253, TMEM254, TMEM256, TMEM256-PLSCR3, TMEM258, TMEM259, TMEM26, TMEM260, TMEM263, TMEM266, TMEM267, TMEM269, TMEM270, TMEM271, TMEM273,
TMEM278, TMEM33, TMEM35B, TMEM38A, TMEM38B, TMEM39A, TMEM41A, TMEM41B, TMEM42, TMEM43, TMEM44, TMEM45A, TMEM50A, TMEM50B, TMEM53, TMEM59, TMEM59L, TMEM60, TMEM62, TMEM63A, TMEM63C, TMEM65, TMEM67, TMEM68, TMEM69,
TMEM70, TMEM71, TMEM78, TMEM79, TMEM87A, TMEM87B, TMEM8B, TMEM91, TMEM92, TMEM94, TMEM97, TMEM98, TMEM9B, TMF1, TMIE, TMIGD1, TMOD3, TMOD4, TMPO, TMPPE, TMPRSS11B, TMPRSS11D, TMPRSS12, TMPRSS5, TMPRSS6,
TMPRSS9, TMSB10, TMSB15A, TMSB15B, TMSB4X, TMT1B, TMTC2, TMTC3, TMUB2, TMX1, TMX2, TMX3, TNFAIP1, TNFAIP3, TNFAIP8, TNFRSF10B, TNFRSF10D, TNFRSF11B, TNFRSF19, TNFRSF21, TNFRSF9, TNFSF10, TNFSF14, TNFSF8, TNFSF9,
TNIK, TNIP1, TNIP2, TNK1, TNKS, TNKS2, TNN, TNNC2, TNNI1, TNNI3, TNNI3K, TNPO1, TNPO2, TNPO3, TNRC6A, TNRC6B, TNRC6C, TNS1, TNS4, TOB1, TOB2, TOGARAM1, TOGARAM2, TOLLIP, TOM1,
TOM1L1, TOM1L2, TOMM20, TOMM20L, TOMM22, TOMM34, TOMM40, TOMM5, TOMM6, TOMM7, TOMM70, TOP1, TOP2A, TOP2B, TOP3A, TOP3B, TOP6BL, TOPBP1, TOR1A, TOR1AIP1, TOR1AIP2, TOR1B, TOR2A, TOR3A, TOR4A,
TOX, TOX4, TP53, TP53BP1, TP53BP2, TP53INP1, TP63, TP73, TPCN1, TPCN2, TPD52, TPD52L2, TPGS1, TPGS2, TPI1, TPM2, TPM3, TPMT, TPO, TPP2, TPR, TPRA1, TPRG1, TPRG1L, TPRN,
TPST1, TPT1, TPX2, TRA2A, TRA2B, TRABD, TRABD2A, TRABD2B, TRAC, TRADD, TRAF1, TRAF2, TRAF3, TRAF4, TRAF6, TRAF7, TRAFD1, TRAJ27, TRAJ28, TRAJ31, TRAJ32, TRAJ34, TRAJ35, TRAJ38, TRAJ39,
TRAJ49, TRAJ50, TRAJ53, TRAJ54, TRAJ6, TRAK1, TRAK2, TRAM1, TRAM1L1, TRAM2, TRANK1, TRAP1, TRAPPC1, TRAPPC10, TRAPPC11, TRAPPC12, TRAPPC13, TRAPPC2, TRAPPC2B, TRAPPC2L, TRAPPC3L, TRAPPC4, TRAPPC5, TRAPPC6A, TRAPPC6B,
TRAPPC8, TRAPPC9, TRARG1, TRAV18, TRAV22, TRAV23DV6, TRAV26-2, TRAV3, TRAV30, TRAV38-2DV8, TRAV39, TRAV4, TRAV5, TRAV6, TRAV8-2, TRAV8-6, TRAV8-7, TRBV23-1, TRBV29-1, TRBV4-2, TRDJ2, TRDMT1, TRDV1, TRDV3, TREH,
TREM1, TREM2, TREML2, TREML4, TRERF1, TREX1, TREX2, TRGV1, TRGV8, TRHR, TRIAP1, TRIB1, TRIB3, TRIM17, TRIM2, TRIM21, TRIM23, TRIM24, TRIM25, TRIM26, TRIM27, TRIM28, TRIM32, TRIM33, TRIM34,
TRIM37, TRIM39, TRIM4, TRIM41, TRIM44, TRIM46, TRIM47, TRIM49D1, TRIM5, TRIM52, TRIM54, TRIM56, TRIM58, TRIM60, TRIM61, TRIM62, TRIM66, TRIM7, TRIM71, TRIM75, TRIM77, TRIM8, TRIML1, TRIOBP, TRIP10,
TRIP11, TRIP13, TRIP4, TRIQK, TRIR, TRIT1, TRMO, TRMT1, TRMT10A, TRMT10C, TRMT11, TRMT112, TRMT13, TRMT1L, TRMT2A, TRMT44, TRMT5, TRMT6, TRMT61B, TRNAU1AP, TRNP1, TRNT1, TROAP, TRPC3, TRPC4AP,
TRPC6, TRPC7, TRPM3, TRPM7, TRPS1, TRPT1, TRPV1, TRPV3, TRPV5, TRRAP, TRUB1, TRUB2, TSACC, TSC1, TSC2, TSC22D1, TSC22D2, TSEN15, TSEN2, TSFM, TSG101, TSGA10, TSHB, TSHR, TSKS,
TSKU, TSLIG1, TSLIG2, TSLIG3A, TSLIG3B, TSLIG3C, TSLP, TSN, TSNARE1, TSNAX, TSNAX-DISC1, TSNAXIP1, TSPAN1, TSPAN10, TSPAN11, TSPAN13, TSPAN15, TSPAN16, TSPAN17, TSPAN19, TSPAN2, TSPAN3, TSPAN33, TSPAN4, TSPAN5,
TSPAN7, TSPAN8, TSPAN9, TSPO, TSPYL2, TSPYL4, TSPYL5, TSPYL6, TSR1, TSR2, TSR3, TSSC4, TSSK6, TSTD1, TSTD2, TTBK1, TTBK2, TTC1, TTC12, TTC13, TTC14, TTC16, TTC17, TTC19, TTC23,
TTC23L, TTC27, TTC29, TTC3, TTC31, TTC32, TTC33, TTC38, TTC39C, TTC4, TTC5, TTC6, TTC7A, TTC7B, TTC8, TTC9, TTC9B, TTC9C, TTF1, TTF2, TTI1, TTL, TTLL1, TTLL11, TTLL12,
TTLL13, TTLL2, TTLL4, TTLL5, TTLL6, TTLL7, TTLL9, TTN, TTPAL, TUB, TUBA1B, TUBA4A, TUBAL3, TUBB, TUBB2A, TUBB2B, TUBB3, TUBB4B, TUBB8, TUBD1, TUBE1, TUBG1, TUBG2, TUBGCP3, TUBGCP4,
TUBGCP6, TUFM, TUFT1, TULP1, TULP2, TULP3, TULP4, TUSC2, TUT1, TUT4, TUT7, TVP23A, TVP23B, TVP23C, TWF2, TWIST1, TWNK, TWSG1, TXLNA, TXLNB, TXLNG, TXN, TXNDC11, TXNDC12, TXNDC15,
TXNDC16, TXNDC2, TXNDC5, TXNDC9, TXNIP, TXNL1, TXNL4A, TXNRD1, TXNRD2, TYK2, TYMS, TYROBP, TYSND1, TYW1, TYW2, TYW3, TYW5, TZMP1, U2SURP, UACA, UAP1, UAP1L1, UBA1, UBA2, UBA3,
UBA5, UBA52, UBA6, UBAC2, UBALD1, UBALD2, UBAP1, UBAP1L, UBAP2, UBAP2L, UBB, UBC, UBE2A, UBE2B, UBE2C, UBE2D1, UBE2D2, UBE2D3, UBE2D4, UBE2E1, UBE2F, UBE2F-SCLY, UBE2G1, UBE2H, UBE2J1,
UBE2J2, UBE2K, UBE2L5, UBE2L6, UBE2M, UBE2N, UBE2O, UBE2Q1, UBE2Q2, UBE2QL1, UBE2R2, UBE2S, UBE2T, UBE2U, UBE2V1, UBE2V2, UBE2W, UBE2Z, UBE3A, UBE3B, UBE3C, UBE3D, UBE4A, UBE4B, UBFD1,
UBIAD1, UBL3, UBL5, UBL7, UBLCP1, UBN2, UBP1, UBQLN1, UBQLN2, UBQLN4, UBR1, UBR2, UBR3, UBR4, UBR5, UBTD1, UBTD2, UBTF, UBXN1, UBXN2A, UBXN4, UBXN6, UBXN7, UCHL3, UCHL5,
UCK1, UCKL1, UCN2, UCP1, UCP2, UEVLD, UFC1, UFD1, UFL1, UFM1, UFSP1, UFSP2, UGCG, UGDH, UGGT1, UGGT2, UGP2, UGT3A2, UGT8, UHRF1, UIMC1, ULBP3, ULK2, ULK3, ULK4,
UMAD1, UMODL1, UMPS, UNC119B, UNC13B, UNC13D, UNC45A, UNC50, UNC93A, UNCX, UNG, UNK, UNKL, UPF1, UPF2, UPF3B, UPK1A, UPP1, UPP2, UQCC1, UQCC3, UQCC4, UQCC5, UQCC6, UQCR10,
UQCR11, UQCRB, UQCRC2, UQCRH, UQCRQ, URB1, URB2, URGCP, URI1, URM1, UROD, UROS, USE1, USF1, USHBP1, USO1, USP1, USP10, USP13, USP14, USP15, USP16, USP17L18, USP17L23, USP18,
USP2, USP21, USP22, USP24, USP28, USP29, USP3, USP30, USP31, USP32, USP33, USP34, USP35, USP36, USP37, USP38, USP39, USP4, USP42, USP44, USP47, USP48, USP49, USP5, USP53,
USP54, USP6, USP6NL, USP8, USP9X, USPL1, UTF1, UTP11, UTP14A, UTP15, UTP18, UTP20, UTP23, UTP25, UTP3, UTP6, UTRN, UTS2R, UVRAG, UVSSA, UXT, VAC14, VAMP1, VAMP2, VAMP3,
VAMP4, VAMP5, VAMP7, VAMP8, VANGL1, VANGL2, VAPA, VARS2, VASH1, VASH2, VASP, VAV2, VAV3, VCAM1, VCF1, VCF2, VCP, VCPIP1, VCPKMT, VDAC1, VDAC2, VDAC3, VDR, VEGFA, VEGFB,
VENTX, VEPH1, VEZF1, VEZT, VGLL2, VGLL3, VIL1, VIPAS39, VIRMA, VIT, VKORC1, VKORC1L1, VMA12, VMA22, VMAC, VMP1, VOPP1, VPREB1, VPS11, VPS13A, VPS13B, VPS13C, VPS13D, VPS16, VPS18,
VPS25, VPS26B, VPS26C, VPS28, VPS29, VPS33A, VPS33B, VPS35, VPS35L, VPS36, VPS37A, VPS37B, VPS37C, VPS37D, VPS41, VPS45, VPS4A, VPS4B, VPS50, VPS51, VPS52, VPS53, VPS54, VPS72, VPS8,
VPS9D1, VRK1, VRK2, VRK3, VRTN, VSIG10, VSIG8, VSTM2L, VSTM5, VTA1, VTI1A, VTI1B, VTN, VWA1, VWA3A, VWA3B, VWA5A, VWA8, VWDE, VWF, WAC, WAPL, WARS1, WARS2, WAS,
WASF1, WASF2, WASHC2A, WASHC2C, WASHC3, WASHC4, WASHC5, WASL, WBP1, WBP2NL, WBP4, WDFY1, WDFY2, WDFY3, WDFY4, WDHD1, WDPCP, WDR11, WDR12, WDR13, WDR17, WDR18, WDR19, WDR20, WDR24,
WDR25, WDR26, WDR27, WDR3, WDR31, WDR33, WDR35, WDR36, WDR37, WDR38, WDR4, WDR43, WDR45, WDR45B, WDR47, WDR48, WDR49, WDR53, WDR54, WDR55, WDR59, WDR5B, WDR6, WDR62, WDR64,
WDR7, WDR70, WDR73, WDR74, WDR75, WDR77, WDR81, WDR82, WDR83, WDR87, WDR89, WDR90, WDR93, WDTC1, WEE1, WFDC1, WFDC10A, WFDC10B, WFDC11, WFDC12, WFDC13, WFDC2, WFDC3, WFDC5, WFDC6,
WFDC8, WFS1, WHAMM, WHR1, WIPF1, WIPF2, WIPF3, WIPI1, WIPI2, WIZ, WNK1, WNK3, WNT1, WNT11, WNT16, WNT2, WNT2B, WNT5B, WNT8A, WNT8B, WRAP53, WRN, WRNIP1, WSB1, WSB2,
WTAP, WTIP, WWC1, WWC2, WWC3, WWOX, WWP1, XAB2, XAF1, XBP1, XDH, XIAP, XK, XKR6, XKR8, XKR9, XPA, XPC, XPNPEP1, XPNPEP3, XPO1, XPO4, XPO5, XPO6, XPO7,
XPOT, XRCC1, XRCC2, XRCC3, XRCC4, XRCC6, XRN1, XRN2, XRRA1, XTBD1, XXYLT1, XYLB, XYLT2, YAE1, YAF2, YAP1, YARS1, YARS2, YBEY, YBX1, YBX2, YDJC, YEATS2, YEATS4, YES1,
YIF1A, YIF1B, YIPF2, YIPF3, YIPF4, YIPF5, YIPF6, YIPF7, YJU2, YJU2B, YKT6, YLPM1, YME1L1, YOD1, YPEL1, YPEL4, YPEL5, YTHDC1, YTHDC2, YTHDF1, YTHDF2, YTHDF3, YWHAB, YWHAE, YWHAG,
YWHAH, YWHAQ, YWHAZ, YY1AP1, ZACN, ZAR1L, ZBED11, ZBED3, ZBED5, ZBED6, ZBED8, ZBED8L, ZBTB1, ZBTB10, ZBTB11, ZBTB14, ZBTB17, ZBTB18, ZBTB2, ZBTB20, ZBTB21, ZBTB24, ZBTB26, ZBTB3, ZBTB32,
ZBTB33, ZBTB35, ZBTB37, ZBTB38, ZBTB4, ZBTB40, ZBTB41, ZBTB42, ZBTB43, ZBTB44, ZBTB45, ZBTB48, ZBTB49, ZBTB5, ZBTB6, ZBTB7C, ZBTB8A, ZBTB8B, ZBTB9, ZC2HC1A, ZC2HC1C, ZC3H10, ZC3H11A, ZC3H11D, ZC3H12A,
ZC3H12C, ZC3H12D, ZC3H13, ZC3H14, ZC3H15, ZC3H18, ZC3H3, ZC3H4, ZC3H6, ZC3H7A, ZC3H8, ZC3HAV1, ZC3HAV1L, ZC3HC1, ZC4H2, ZCCHC10, ZCCHC17, ZCCHC2, ZCCHC4, ZCCHC7, ZCCHC8, ZCCHC9, ZCRB1, ZCWPW1, ZCWPW2,
ZDBF2, ZDHHC11, ZDHHC16, ZDHHC17, ZDHHC18, ZDHHC19, ZDHHC20, ZDHHC3, ZDHHC4, ZDHHC5, ZDHHC6, ZDHHC7, ZDHHC9, ZEB1, ZEB2, ZFAND2A, ZFAND3, ZFAND4, ZFAND5, ZFAND6, ZFAT, ZFHX2, ZFHX4, ZFP14, ZFP2,
ZFP28, ZFP3, ZFP30, ZFP36L1, ZFP36L2, ZFP37, ZFP62, ZFP64, ZFP69B, ZFP82, ZFP90, ZFP91, ZFP91-CNTF, ZFPL1, ZFPM2, ZFR, ZFR2, ZFTA, ZFYVE1, ZFYVE16, ZFYVE19, ZFYVE21, ZFYVE26, ZFYVE27, ZFYVE28,
ZFYVE9, ZGLP1, ZGPAT, ZGRF1, ZHX1, ZHX1-C8orf76, ZHX2, ZHX3, ZIC1, ZKSCAN1, ZKSCAN2, ZKSCAN3, ZKSCAN4, ZKSCAN5, ZKSCAN7, ZKSCAN8, ZMAT2, ZMAT3, ZMAT4, ZMAT5, ZMIZ1, ZMPSTE24, ZMYM1, ZMYM3, ZMYM4,
ZMYM5, ZMYM6, ZMYND11, ZMYND12, ZMYND8, ZNF10, ZNF101, ZNF106, ZNF112, ZNF117, ZNF12, ZNF121, ZNF124, ZNF132, ZNF133, ZNF134, ZNF136, ZNF138, ZNF14, ZNF140, ZNF141, ZNF142, ZNF143, ZNF146, ZNF148,
ZNF155, ZNF157, ZNF16, ZNF160, ZNF165, ZNF169, ZNF17, ZNF174, ZNF175, ZNF177, ZNF18, ZNF180, ZNF181, ZNF182, ZNF184, ZNF185, ZNF189, ZNF19, ZNF195, ZNF197, ZNF2, ZNF20, ZNF202, ZNF205, ZNF207,
ZNF212, ZNF213, ZNF214, ZNF215, ZNF217, ZNF219, ZNF221, ZNF222, ZNF223, ZNF224, ZNF225, ZNF226, ZNF227, ZNF230, ZNF232, ZNF233, ZNF234, ZNF235, ZNF236, ZNF239, ZNF24, ZNF248, ZNF25, ZNF250, ZNF251,
ZNF253, ZNF256, ZNF26, ZNF260, ZNF263, ZNF264, ZNF266, ZNF273, ZNF274, ZNF275, ZNF276, ZNF277, ZNF280C, ZNF281, ZNF282, ZNF283, ZNF284, ZNF285, ZNF286A, ZNF287, ZNF292, ZNF296, ZNF3, ZNF30, ZNF300,
ZNF302, ZNF304, ZNF316, ZNF317, ZNF318, ZNF32, ZNF320, ZNF321P, ZNF322, ZNF324, ZNF324B, ZNF326, ZNF329, ZNF331, ZNF333, ZNF334, ZNF335, ZNF337, ZNF33A, ZNF33B, ZNF34, ZNF341, ZNF343, ZNF345, ZNF346,
ZNF347, ZNF35, ZNF350, ZNF354A, ZNF354B, ZNF354C, ZNF358, ZNF362, ZNF365, ZNF366, ZNF367, ZNF383, ZNF384, ZNF385B, ZNF385D, ZNF391, ZNF394, ZNF395, ZNF396, ZNF397, ZNF398, ZNF404, ZNF408, ZNF41, ZNF410,
ZNF414, ZNF415, ZNF417, ZNF418, ZNF419, ZNF420, ZNF425, ZNF426, ZNF43, ZNF430, ZNF431, ZNF432, ZNF433, ZNF436, ZNF438, ZNF439, ZNF44, ZNF440, ZNF441, ZNF442, ZNF444, ZNF445, ZNF446, ZNF449, ZNF45,
ZNF451, ZNF460, ZNF461, ZNF469, ZNF470, ZNF471, ZNF473, ZNF48, ZNF480, ZNF484, ZNF485, ZNF487, ZNF490, ZNF493, ZNF497, ZNF500, ZNF501, ZNF502, ZNF506, ZNF507, ZNF510, ZNF511-PRAP1, ZNF513, ZNF514, ZNF517,
ZNF519, ZNF521, ZNF524, ZNF525, ZNF526, ZNF527, ZNF528, ZNF530, ZNF534, ZNF540, ZNF541, ZNF543, ZNF544, ZNF546, ZNF547, ZNF548, ZNF549, ZNF550, ZNF552, ZNF554, ZNF555, ZNF556, ZNF558, ZNF559, ZNF560,
ZNF561, ZNF562, ZNF563, ZNF564, ZNF565, ZNF566, ZNF567, ZNF568, ZNF569, ZNF57, ZNF570, ZNF571, ZNF573, ZNF574, ZNF576, ZNF578, ZNF579, ZNF580, ZNF581, ZNF584, ZNF585A, ZNF585B, ZNF586, ZNF587, ZNF587B,
ZNF589, ZNF592, ZNF593, ZNF594, ZNF597, ZNF598, ZNF600, ZNF605, ZNF606, ZNF607, ZNF608, ZNF609, ZNF610, ZNF611, ZNF615, ZNF616, ZNF620, ZNF621, ZNF622, ZNF624, ZNF625, ZNF625-ZNF20, ZNF627, ZNF628, ZNF630,
ZNF638, ZNF639, ZNF644, ZNF646, ZNF649, ZNF652, ZNF653, ZNF654, ZNF655, ZNF664, ZNF665, ZNF668, ZNF669, ZNF670, ZNF670-ZNF695, ZNF671, ZNF672, ZNF674, ZNF678, ZNF679, ZNF682, ZNF684, ZNF687, ZNF688, ZNF69,
ZNF692, ZNF695, ZNF696, ZNF697, ZNF699, ZNF7, ZNF70, ZNF700, ZNF703, ZNF706, ZNF708, ZNF709, ZNF71, ZNF710, ZNF713, ZNF721, ZNF724, ZNF727, ZNF736, ZNF74, ZNF740, ZNF746, ZNF749, ZNF75A, ZNF75D,
ZNF76, ZNF763, ZNF766, ZNF768, ZNF77, ZNF770, ZNF771, ZNF773, ZNF774, ZNF775, ZNF776, ZNF777, ZNF778, ZNF780A, ZNF780B, ZNF781, ZNF782, ZNF783, ZNF784, ZNF785, ZNF786, ZNF787, ZNF788P, ZNF789, ZNF79,
ZNF790, ZNF791, ZNF793, ZNF8, ZNF800, ZNF804A, ZNF804B, ZNF805, ZNF808, ZNF81, ZNF821, ZNF823, ZNF827, ZNF829, ZNF83, ZNF830, ZNF831, ZNF835, ZNF836, ZNF837, ZNF839, ZNF84, ZNF841, ZNF843, ZNF844,
ZNF846, ZNF850, ZNF852, ZNF853, ZNF862, ZNF878, ZNF879, ZNF880, ZNF891, ZNF90, ZNFX1, ZNG1C, ZNG1E, ZNHIT1, ZNHIT3, ZNHIT6, ZNRD2, ZNRF2, ZNRF3, ZNRF4, ZPBP, ZPBP2, ZPLD1, ZRANB2, ZRANB3,
ZRSR2, ZSCAN1, ZSCAN10, ZSCAN12, ZSCAN16, ZSCAN2, ZSCAN21, ZSCAN22, ZSCAN23, ZSCAN25, ZSCAN26, ZSCAN29, ZSCAN30, ZSCAN31, ZSCAN32, ZSCAN4, ZSCAN5A, ZSWIM1, ZSWIM2, ZSWIM3, ZSWIM4, ZSWIM6, ZSWIM7, ZSWIM8, ZSWIM9,
ZW10, ZWILCH, ZWINT, ZXDC, ZYG11B, ZZEF1, ZZZ3
